Transcription factor: SP100 (SP100 nuclear body protein)
Species: Homo sapiens
Database: ChEA3, GTEx co-expression library
Content: the 300 genes whose expression follows the factor's most closely across GTEx samples

Co-expressed genes (300):
TRIM22, IFI16, TRIM38, MOB1A, SP140L, PSME1, IRF2, PSMB8, SP110, TRIM5, PHF11, SAMD9L, IFI35, ELF1, IFNAR2, TRPV2, MCUB, ETS1, MITD1, CXorf38, TNFAIP8, B2M, DRAM2, DTX3L, LSM8,
RILPL2, PARP14, MAN2B1, CD58, RAB8B, TMEM106A, NFKB1, PSMB9, MSN, ERICH1, FAS, TMEM35B, WASHC4, HPS3, PLCG2, SLFN12, EPSTI1, PARP9, MANBA, HLA-DMA, STK4, HLA-F, MR1, FLI1, ARPC1B,
ADPGK, BTK, ZNFX1, PTPN22, HLA-F-AS1, EVI5L, RAP1B, IFITM1, DOCK2, ELF4, ZNF267, MIS18BP1, HELZ2, APOBEC3F, NRROS, PLSCR1, SNAP23, DDX60L, NMI, WIPF1, TAP1, BTRC, TRIM21, MAPRE3, MX2,
TMSB4X, NFKB2, CLEC2D, HELB, CLIC1, CIITA, TENT2, HLA-DMB, MFNG, NPAT, CARINH, ERI3, NUDCD3, NCKAP1L, BTN3A2, MIR3667HG, RNF213, IFIH1, APOBEC3D, NLRC5, TAP2, BNIP2, ZC3HAV1, PARP12, ARPC5,
WDFY1, IRAK4, HLA-DPA1, ANKRD44, DCTN1, TGIF2, GIMAP2, CARD8, CD84, ARHGAP17, PPP1R18, GRAP, UNC93B1, ST8SIA4, DOK1, ADPRH, ITGA4, MICB, HLA-DRB1, LPXN, M6PR, GABPB1, ZFYVE9, GVINP1, SH2B3,
BTN2A3P, RIPK2, NCOA3, STK17B, CGAS, PML, HCP5, HLA-DPB1, RTP4, BTN3A3, KIF1B, HLA-DOA, YWHAE, FCGR2B, SLFN13, CD40, PTPN6, SLC30A7, ZCCHC7, P2RY8, NUMB, PSMB8-AS1, TNFRSF14, ERAP1, HLA-DRA,
SLFN12L, STAT6, KLHL6, ZNF792, DPYD, INTS4, CASP4, LANCL2, SASH3, SNX2, LSM6, BLOC1S5, MAPT, UBA7, TYK2, RHOH, NAGA, OAS2, RPS6KL1, DYNLL2, CD86, SP140, IFNGR1, ISG20, IRF7,
MDFIC, SMCHD1, RABL6, TCEAL5, DCLRE1C, SWAP70, SLAMF6, BAX, CAMSAP1, SP3, TMEM131L, ALPK1, CD52, KIF21A, APOBEC3G, STING1, CPEB3, MLKL, PLEKHA2, TNIP1, RHOA, TNFRSF10B, ZC3H12D, PFN1, TOLLIP,
IL27RA, ZNF701, LYN, MIER1, HLA-A, CEPT1, BATF, LINC01480, XRN2, IRF8, SCIMP, RECQL, PARP4, CD74, RFTN1, FXYD5, TNPO2, APOBEC3C, HLA-DRB6, MAP4K1, NGRN, CNN2, TRIM56, SLC15A3, LINC01215,
ENTPD1, FAM91A1, PITHD1, MPP2, INPP5D, ATP6V0A1, PAK2, FKBP15, ERP44, PTPN1, WDFY4, GSDMD, PODXL2, GPR65, IL15, GDAP2, CDIP1, PIK3CD, FERMT3, TRIM34, ATAT1, NYAP1, ANKRD13B, TCIRG1, STK17A,
IRF5, TAPBP, ADCY7, NRM, IRAG2, CNNM1, MRE11, RAB8A, MBD4, IQSEC2, USP46, MAP6, DOCK8, FAM111A-DT, LIN7B, MOB3A, ATP9A, SKP1, HLA-DQB1, CASP10, MYO1G, LINC00426, PPP1R3F, PPP2R2C, IKZF1,
GIMAP5, SERP2, ERAP2, MBD2, CELSR2, PIK3AP1, HLA-DQA1, ARHGEF4, NEURL1, DDX60, NOL4, ATMIN, TMEM243, SIPA1, HDAC11, CD48, UBE2J1, TRIM25, REL, TTBK1, HEXA, FAM111A, PIGB, GIMAP4, TSPYL1
